positive regulation of transcription by galactose
Saccharomyces cerevisiae S288C, Gene Ontology annotations

Any process involving galactose that activates or increases the rate of transcription.

Identifier: GO:0000411
Synonyms: up regulation of transcription by galactose; up-regulation of transcription by galactose; upregulation of transcription by galactose
Parent terms: is a regulation of transcription by galactose; is a carbon catabolite activation of transcription
Child terms with annotated genes: positive regulation of transcription from RNA polymerase II promoter by galactose (3)
Aspect: biological process
Evidence codes: IEA electronic annotation; IGI genetic interaction; IMP mutant phenotype

Genes annotated directly (5):
- GAL1 (galactokinase): involved in, IGI with GAL3 PMID:2199310; IEA
- GAL3 (transcriptional regulator GAL3): involved in, IEA
- RAS2 (Ras family GTPase RAS2): involved in, IMP PMID:16292676
- SRB8 (Srb8p): involved in, IMP PMID:15601835
- SSN8 (cyclin-dependent protein serine/threonine kinase regulator SSN8): involved in, IMP PMID:15601835

Further genes annotated to more specific terms (1):
GAL80
